# cardiac ventricle development

Organism: Danio rerio
Source: FishEnrichr library Phenotype GeneRIF Predicted zscore
Set type: genes predicted for the term from their co-expression with genes already linked to it

Genes (94):
pappa2, net1, akt2, notch2, pdgfrb, col4a6, itgb1a, fn1b, ctsk, plod1a, erbb3a, mmp15b, tet1, lamb1a, tgfb3, erbb3b, myo18ab, myo1ea, canx, heg1, hmcn2, cemip2, itgav, col18a1a, wnt5b,
zeb1b, ccdc80, ahr2, gata5, foxo4, igf2bp1, tbx2b, notch3, ltbp3, lrp5, angptl2b, dysf, sptan1, vgll4b, cav1, lbx2, kitlga, jag1b, pkd2, kdr, fgfr2, kank2, vclb, myo1cb, wwtr1,
igf2b, fbn3, ppp2r3a, creb3l2, efemp2a, piezo1, rock2a, il6st, yap1, foxc1b, nes, prdm5, tet3, runx1, gli2b, pdgfra, meis1b, cdh2, kdrl, notch1b, tgfb1a, rhoua, tfap2c, myh10, frem1b,
ptch2, cdh5, p4ha2, krt8, dusp6, adgra2, lama1, zbtb16a, col1a1b, scube3, flncb, ntn2, hoxb4a, col12a1b, slit3, sox9a, kat6a, macf1a, lama5
